Cell type: Microglial cell, Central nervous system
Species: Mus musculus
Database: CellMarker 2.0
Cell Ontology: CL:0000129
Papers: Spatial and temporal heterogeneity of mouse and human microglia at single-cell resolution. Nature 2019 (PMID 30760929) | Differential transcriptional profiles identify microglial- and macrophage-specific gene markers expressed during virus-induced neuroinflammation. Journal of neuroinflammation 2019 (PMID 31325960) | A spatial and cellular distribution of rabies virus infection in the mouse brain revealed by fMOST and single-cell RNA sequencing. Clinical and translational medicine 2022 (PMID 35051311)
Tissue: Central nervous system
Condition: normal

Marker genes (7):
- Itgam (integrin alpha M): experiment (PMID 31325960)
- SalI1: experiment (PMID 31325960)
- Siglech (sialic acid binding Ig-like lectin H): experiment (PMID 31325960)
- Fcrl2 (Fc receptor like 2): experiment (PMID 31325960)
- P2ry12 (purinergic receptor P2Y, G-protein coupled 12): experiment (PMID 31325960, 35051311)
- Slc2a5 (solute carrier family 2 (facilitated glucose transporter), member 5): experiment (PMID 31325960)
- Tmem119 (transmembrane protein 119): experiment (PMID 31325960)
